# Anencephaly

Organism: Homo sapiens
Source: Enrichr library Rare Diseases GeneRIF Gene Lists
Set type: genes associated with a disease
Resource: https://www.ncbi.nlm.nih.gov/gene/about-generif

Genes (33):
AMT, AURKB, BHMT, CBS, CELSR1, COMT, CYP17A1, FOLH1, FOLR1, FOLR2, GCKR, GLDC, MTHFD1, MTHFR, MTR, MTRR, NPHP3, PARD3, PAX3, PCMT1, PDGFRA, PRKACB, SCRIB, SHMT1, SHROOM3,
SIX3, SLC19A1, SUFU, SYCP3, TCN2, TP53, TRIM36, VANGL1
